Transcription factor: Creb1 (cAMP responsive element binding protein 1)
Organism: Mus musculus
Source: TFLink, small- and large-scale evidence (part 1 of 5)

Targets (14822):
1110004F10Rik, 1500011B03Rik, 1700001O22Rik, 1700003F12Rik, 1700010I14Rik, 1700012B07Rik, 1700018B08Rik, 1700020L13Rik, 1700020N01Rik, 1700028K03Rik, 1700029H14Rik, 1700056E22Rik, 1700064H15Rik, 1700067P10Rik, 1700069L16Rik, 1700102P08Rik, 1700128F08Rik, 1810010H24Rik, 1810024B03Rik, 1810049J17Rik, 1810062G17Rik, 1810065E05Rik, 2010109A12Rik, 2010315B03Rik, 2210016L21Rik,
2310009B15Rik, 2310022A10Rik, 2310033P09Rik, 2310034G01Rik, 2310057M21Rik, 2310061I04Rik, 2410002F23Rik, 2410137M14Rik, 2510039O18Rik, 2610008E11Rik, 2610021A01Rik, 2610028H24Rik, 2610318N02Rik, 2700049A03Rik, 2810021J22Rik, 2810408A11Rik, 2900026A02Rik, 3110001I22Rik, 3110018I06Rik, 3110070M22Rik, 3300002I08Rik, 3425401B19Rik, 4833439L19Rik, 4921504E06Rik, 4930404H24Rik,
4930407I10Rik, 4930408O17Rik, 4930432M17Rik, 4930447C04Rik, 4930455H04Rik, 4930469K13Rik, 4930470P17Rik, 4930503B20Rik, 4930503L19Rik, 4930507D05Rik, 4930513O06Rik, 4930518I15Rik, 4930519G04Rik, 4930519P11Rik, 4930522L14Rik, 4930523C07Rik, 4930524J08Rik, 4930535I16Rik, 4930544D05Rik, 4930544G11Rik, 4930550C14Rik, 4930553M12Rik, 4930558K02Rik, 4930595D18Rik, 4931422A03Rik,
4933406P04Rik, 4933408J17Rik, 4933414I15Rik, 4933415A04Rik, 4933424G06Rik, 4933427D06Rik, 4933427D14Rik, 4933428G20Rik, 4933430I17Rik, 5330417H12Rik, 5730522E02Rik, 5730596B20Rik, 6030452D12Rik, 6030469F06Rik, 6330409D20Rik, 6430548M08Rik, 6430550D23Rik, 6820408C15Rik, 9030624G23Rik, 9130008F23Rik, 9130213A22Rik, 9130230L23Rik, 9230106D20Rik, 9230112D13Rik, 9330159F19Rik,
9430015G10Rik, 9430069I07Rik, 9430097D07Rik, 9530068E07Rik, 9930022D16Rik, 9930111J21Rik2, A130051J06Rik, A130057D12Rik, A1bg, A1cf, A2m, A2ml1, A330017A19Rik, A430033K04Rik, A4galt, A530016L24Rik, A530084C06Rik, A630001G21Rik, A630023A22Rik, A630076J17Rik, A630095N17Rik, A730015C16Rik, A730049H05Rik, A730061H03Rik, A730071L15Rik,
A830005F24Rik, A930002H24Rik, A930003A15Rik, A930004D18Rik, A930009A15Rik, A930033H14Rik, AA474408, AA986860, Aaas, Aacs, Aadac, Aadat, Aagab, Aak1, Aamdc, Aamp, Aanat, Aar2, Aard, Aars1, Aars2, Aarsd1, Aasdh, Aasdhppt, Aass,
Aatf, Aatk, AB124611, Abat, Abca1, Abca13, Abca14, Abca16, Abca17, Abca2, Abca3, Abca4, Abca5, Abca6, Abca7, Abca8a, Abca8b, Abca9, Abcb10, Abcb11, Abcb1a, Abcb1b, Abcb4, Abcb6, Abcb7,
Abcb8, Abcb9, Abcc1, Abcc10, Abcc12, Abcc2, Abcc3, Abcc4, Abcc5, Abcc6, Abcd1, Abcd2, Abcd3, Abcd4, Abce1, Abcf1, Abcf2, Abcf3, Abcg1, Abcg2, Abcg4, Abcg5, Abcg8, Abhd10, Abhd11,
Abhd12, Abhd12b, Abhd13, Abhd14a, Abhd14b, Abhd15, Abhd16a, Abhd17a, Abhd17b, Abhd17c, Abhd18, Abhd2, Abhd3, Abhd4, Abhd5, Abhd6, Abhd8, Abi1, Abi2, Abi3, Abi3bp, Abitram, Abl1, Abl2, Ablim1,
Ablim2, Ablim3, Abo, Abr, Abracl, Abraxas1, Abraxas2, Abt1, Abtb1, Abtb2, Abtb3, Acaa1a, Acaa1b, Acaa2, Acaca, Acacb, Acad10, Acad11, Acad12, Acad8, Acad9, Acadl, Acadm, Acads, Acadsb,
Acadvl, Acan, Acap1, Acap2, Acap3, Acat1, Acat2, Acat3, Acbd3, Acbd4, Acbd5, Acbd6, Acbd7, Accs, Accsl, Acd, Ace, Acer1, Acer2, Acer3, Ache, Acin1, Ackr1, Ackr3, Ackr5,
Acly, Acmsd, Acnat1, Acnat2, Aco1, Aco2, Acod1, Acot1, Acot10, Acot11, Acot12, Acot13, Acot2, Acot3, Acot4, Acot5, Acot6, Acot7, Acot8, Acot9, Acox1, Acox2, Acox3, Acoxl, Acp1,
Acp2, Acp3, Acp5, Acp6, Acp7, Acr, Acrbp, Acsbg1, Acsf2, Acsf3, Acsl1, Acsl3, Acsl4, Acsl6, Acsm1, Acsm2, Acsm3, Acsm5, Acss2, Acss3, Acta2, Actb, Actc1, Actg1, Actg2,
Actl6a, Actn1, Actn3, Actn4, Actr10, Actr1a, Actr1b, Actr2, Actr3, Actr3b, Actr5, Actr6, Actr8, Actrt3, Acvr1, Acvr1b, Acvr2a, Acvr2b, Acvrl1, Acy1, Acy3, Acyp1, Ada, Adad1, Adad2,
Adam10, Adam11, Adam12, Adam15, Adam17, Adam19, Adam1a, Adam2, Adam22, Adam23, Adam3, Adam30, Adam32, Adam33, Adam39, Adam5, Adam8, Adam9, Adamts1, Adamts10, Adamts12, Adamts14, Adamts15, Adamts16, Adamts17,
Adamts18, Adamts2, Adamts20, Adamts4, Adamts5, Adamts6, Adamts7, Adamts8, Adamts9, Adamtsl1, Adamtsl2, Adamtsl3, Adamtsl4, Adamtsl5, Adap2, Adar, Adarb1, Adat1, Adat2, Adat3, Adck1, Adck2, Adck5, Adcy1, Adcy10,
Adcy3, Adcy7, Adcy8, Adcy9, Adcyap1, Add1, Add3, Adgb, Adgra1, Adgra2, Adgra3, Adgrb1, Adgrb2, Adgrb3, Adgre1, Adgre4, Adgre5, Adgrf1, Adgrf2, Adgrf3, Adgrf5, Adgrg1, Adgrg3, Adgrg5, Adgrg6,
Adgrl1, Adgrl2, Adgrl4, Adgrv1, Adh1, Adh4, Adh5, Adh6a, Adh6b, Adh7, Adhfe1, Adi1, Adipor1, Adipor2, Adk, Adm, Adnp, Adnp2, Ado, Adora1, Adora3, Adpgk, Adprh, Adprhl1, Adprm,
Adprs, Adra1a, Adra1b, Adra1d, Adra2b, Adrb1, Adrb2, Adrm1, Adsl, Adss1, Adss2, Adtrp, Aebp1, Aebp2, Aen, Afap1, Afap1l2, Afdn, Aff1, Aff4, Afg1l, Afg2a, Afg3l1, Afg3l2, Afm,
Afmid, Afp, Aftph, Aga, Agap1, Agap2, Agap3, Agbl2, Agbl3, Agbl4, Agbl5, Ager, Agfg1, Agfg2, Aggf1, Agk, Agl, Agmo, Ago1, Ago2, Ago3, Ago4, Agpat1, Agpat2, Agpat3,
Agpat4, Agpat5, Agps, Agr2, Agrn, Agrp, Agt, Agtpbp1, Agtr1a, Agtr1b, Agtrap, Agxt, Agxt2, Ahctf1, Ahcy, Ahcyl1, Ahcyl2, Ahdc1, Ahi1, Ahnak, Ahrr, Ahsa1, Ahsa2, Ahsg, AI182371,
AI606181, AI854703, AI987944, Aicda, Aida, Aif1, Aif1l, Aifm1, Aifm2, Aifm3, Aig1, Aim2, Aimp1, Aimp2, Aip, Aipl1, Airim, Ajm1, Ajuba, Ak1, Ak2, Ak3, Ak4, Ak5, Ak6,
Ak7, Ak8, Ak9, Akain1, Akap1, Akap10, Akap11, Akap12, Akap13, Akap17b, Akap3, Akap6, Akap7, Akap8, Akap8l, Akap9, Akip1, Akirin1, Akirin2, Akna, Aknad1, Akp3, Akr1a1, Akr1b1, Akr1b10,
Akr1b7, Akr1b8, Akr1c12, Akr1c13, Akr1c14, Akr1c19, Akr1c20, Akr1c6, Akr1cl, Akr1d1, Akr1e1, Akr7a5, Akt1, Akt1s1, Akt2, Akt3, Aktip, Alad, Alas1, Alb, Albfm1, Alcam, Aldh16a1, Aldh18a1, Aldh1a1,
Aldh1a3, Aldh1a7, Aldh1b1, Aldh1l1, Aldh1l2, Aldh2, Aldh3a1, Aldh3a2, Aldh3b1, Aldh4a1, Aldh5a1, Aldh6a1, Aldh7a1, Aldh8a1, Aldh9a1, Aldoa, Aldob, Aldoc, Alg1, Alg10, Alg11, Alg12, Alg13, Alg14, Alg2,
Alg3, Alg5, Alg6, Alg8, Alg9, Alkal1, Alkal2, Alkbh1, Alkbh2, Alkbh3, Alkbh4, Alkbh5, Alkbh6, Alkbh7, Alkbh8, Allc, Alms1, Alox12, Alox12e, Alox5, Alox5ap, Alox8, Aloxe3, Alpi, Alpk1,
Alpk2, Alpl, Als2, Als2cl, Alx1, Alx4, Alyref, Alyref2, Alyreffm1, Amacr, Ambp, Ambra1, Amd1, Amdhd1, Amdhd2, Amer1, Amer2, Amfr, Amh, Amhr2, Amigo1, Amigo2, Amigo3, Ammecr1, Ammecr1l,
Amn1, Amot, Amotl1, Amotl2, Ampd1, Ampd2, Ampd3, Amph, Amt, Amy1, Amz1, Amz2, Anapc1, Anapc10, Anapc11, Anapc13, Anapc15, Anapc16, Anapc2, Anapc4, Anapc5, Anapc7, Ang, Angel1, Angel2,
Angpt1, Angptl1, Angptl2, Angptl3, Angptl4, Angptl6, Angptl8, Ank, Ank1, Ank2, Ank3, Ankar, Ankef1, Ankfn1, Ankfy1, Ankhd1, Ankib1, Ankk1, Ankle1, Ankle2, Ankmy1, Ankmy2, Ankra2, Ankrd1, Ankrd10,
Ankrd12, Ankrd13a, Ankrd13b, Ankrd13c, Ankrd13d, Ankrd16, Ankrd17, Ankrd2, Ankrd23, Ankrd24, Ankrd26, Ankrd27, Ankrd28, Ankrd33b, Ankrd35, Ankrd37, Ankrd39, Ankrd40, Ankrd42, Ankrd44, Ankrd45, Ankrd46, Ankrd50, Ankrd52, Ankrd54,
Ankrd6, Ankrd60, Ankrd61, Ankrd66, Ankrd9, Anks1, Anks1b, Anks3, Anks4b, Anks6, Ankzf1, Anln, Ano10, Ano2, Ano4, Ano6, Ano7, Ano8, Ano9, Anp32a, Anp32b, Anp32e, Anpep, Antkmt, Antxr1,
Antxr2, Antxrl, Anxa1, Anxa11, Anxa2, Anxa3, Anxa4, Anxa5, Anxa6, Anxa7, Aoah, Aoc1, Aoc1l2, Aoc3, Aox1, Aox3, Aox4, Ap1ar, Ap1b1, Ap1g1, Ap1g2, Ap1m1, Ap1s1, Ap1s2, Ap1s3,
Ap2a1, Ap2a2, Ap2b1, Ap2m1, Ap2s1, Ap3b1, Ap3b2, Ap3d1, Ap3m1, Ap3m2, Ap3s1, Ap3s2, Ap4b1, Ap4e1, Ap4m1, Ap4s1, Ap5b1, Ap5m1, Ap5s1, Ap5z1, Apaf1, Apba1, Apba2, Apba3, Apbb1,
Apbb1ip, Apbb2, Apbb3, Apc, Apc2, Apcdd1, Apcs, Apeh, Apela, Apex1, Apex2, Aph1a, Aph1b, Aph1c, Api5, Apip, Aplf, Aplp2, Apmap, Apoa1, Apoa2, Apoa4, Apoa5, Apob, Apobec1,
Apobec3, Apobec4, Apobr, Apoc1, Apoc2, Apoc3, Apoc4, Apod, Apoe, Apoh, Apol10b, Apol6, Apol7a, Apol8, Apol9b, Apold1, Apon, Apoo, Apool, App, Appbp2, Appl1, Appl2, Aprt, Aptx,
Aqp1, Aqp11, Aqp4, Aqp7, Aqp8, Aqp9, Aqr, Araf, Arap1, Arap3, Arb2a, Arc, Arcn1, Areg, Arel1, Arf1, Arf2, Arf3, Arf4, Arf5, Arf6, Arfgap1, Arfgap2, Arfgap3, Arfgef1,
Arfgef2, Arfgef3, Arfip1, Arfip2, Arfrp1, Arg1, Arg2, Arglu1, Arhgap1, Arhgap10, Arhgap11a, Arhgap12, Arhgap15, Arhgap17, Arhgap18, Arhgap19, Arhgap20, Arhgap21, Arhgap22, Arhgap23, Arhgap24, Arhgap25, Arhgap26, Arhgap27, Arhgap28,
Arhgap29, Arhgap30, Arhgap31, Arhgap32, Arhgap33, Arhgap35, Arhgap39, Arhgap4, Arhgap40, Arhgap42, Arhgap44, Arhgap45, Arhgap6, Arhgap8, Arhgap9, Arhgdia, Arhgdib, Arhgef1, Arhgef10, Arhgef10l, Arhgef11, Arhgef12, Arhgef15, Arhgef16, Arhgef17,
Arhgef18, Arhgef19, Arhgef2, Arhgef25, Arhgef26, Arhgef28, Arhgef3, Arhgef37, Arhgef38, Arhgef39, Arhgef4, Arhgef40, Arhgef5, Arhgef6, Arhgef7, Arhgef9, Arid1a, Arid1b, Arid2, Arid3a, Arid3b, Arid4a, Arid4b, Arid5a, Arid5b,
Arih1, Arih2, Ark2c, Ark2n, Arl1, Arl10, Arl11, Arl13b, Arl14ep, Arl15, Arl16, Arl2, Arl2bp, Arl3, Arl4a, Arl4c, Arl4d, Arl5a, Arl5b, Arl5c, Arl6, Arl6ip1, Arl6ip4, Arl6ip5, Arl6ip6,
Arl8a, Arl8b, Armc1, Armc10, Armc12, Armc2, Armc5, Armc6, Armc7, Armc8, Armc9, Armcx1, Armcx2, Armcx3, Armcx4, Armcx5, Armcx6, Armh1, Armh3, Armh4, Arnt, Arnt2, Arpc1a, Arpc1b, Arpc2,
Arpc3, Arpc4, Arpc5, Arpc5l, Arpin, Arpp19, Arpp21, Arrb1, Arrb2, Arrdc1, Arrdc2, Arrdc3, Arrdc4, Arrdc5, Arsa, Arsb, Arsg, Arsk, Art3, Art4, Art5, Artn, Arv1, Arvcf, Arx,
As3mt, Asah1, Asap1, Asap2, Asap3, Asb1, Asb11, Asb13, Asb15, Asb17, Asb18, Asb2, Asb3, Asb4, Asb6, Asb7, Asb8, Ascc1, Ascc2, Ascc3, Ascl4, Asf1a, Asf1b, Asgr1, Asgr2,
Ash1l, Ash2l, Asic1, Asic3, Asic5, Asl, Asns, Asnsd1, Aspa, Aspg, Asph, Asphd1, Asphd2, Aspm, Aspn, Aspscr1, Asrgl1, Ass1, Aste1, Astl, Astn1, Asxl1, Asxl2, Asxl3, Asz1,
Atad1, Atad2, Atad2b, Atad3a, Atad5, Atat1, Ate1, Atf1, Atf2, Atf3, Atf4, Atf5, Atf6, Atf6b, Atf7, Atf7ip, Atf7ip2, Atg10, Atg101, Atg12, Atg13, Atg14, Atg16l1, Atg16l2, Atg2a,
Atg2b, Atg3, Atg4a, Atg4a-ps, Atg4b, Atg4c, Atg4d, Atg5, Atg7, Atg9a, Atg9b, Atic, Atl1, Atl2, Atl3, Atm, Atmin, Atn1, Atoh7, Atoh8, Atosa, Atosb, Atox1, Atp10a, Atp10d,
Atp11a, Atp11b, Atp11c, Atp13a1, Atp13a2, Atp13a3, Atp13a4, Atp1a1, Atp1a2, Atp1a3, Atp1a4, Atp1b1, Atp1b2, Atp1b3, Atp23, Atp2a1, Atp2a2, Atp2b1, Atp2b2, Atp2b4, Atp2c1, Atp2c2, Atp4a, Atp5f1a, Atp5f1b,
Atp5f1c, Atp5f1d, Atp5f1e, Atp5if1, Atp5mc1, Atp5mc2, Atp5mc3, Atp5me, Atp5mf, Atp5mg, Atp5mj, Atp5mk, Atp5pb, Atp5pd, Atp5pf, Atp5po, Atp6ap1, Atp6ap2, Atp6v0a1, Atp6v0a2, Atp6v0b, Atp6v0c, Atp6v0d1, Atp6v0e, Atp6v1a,
Atp6v1b2, Atp6v1c1, Atp6v1c2, Atp6v1d, Atp6v1e1, Atp6v1f, Atp6v1g1, Atp6v1g2, Atp6v1h, Atp7a, Atp7b, Atp8a1, Atp8b1, Atp8b2, Atp8b3, Atp8b4, Atp8b5, Atp9a, Atp9b, Atpaf1, Atpaf2, Atpsckmt, Atr, Atraid, Atrip,
Atrn, Atrnl1, Atrx, Atxn1, Atxn10, Atxn1l, Atxn2, Atxn2l, Atxn3, Atxn7, Atxn7l1, Atxn7l2, Atxn7l3, Atxn7l3b, AU040320, AU041133, Auh, Aunip, Aup1, Aurka, Aurkaip1, Aurkb, Auts2, Aven, Avil,
Avl9, Avpi1, Avpr1a, AW146154, AW554918, Axdnd1, Axin1, Axin2, Axl, AY074887, Azgp1, Azi2, Azin1, Azin2, B230217C12Rik, B230307C23Rik, B2m, B3galnt1, B3galnt2, B3galt1, B3galt2, B3galt4, B3galt5, B3galt6, B3gat1,
B3gat3, B3glct, B3gnt2, B3gnt5, B3gnt9, B4galnt1, B4galnt2, B4galnt3, B4galnt4, B4galt1, B4galt2, B4galt3, B4galt4, B4galt5, B4galt6, B4galt7, B4gat1, B930094E09Rik, B9d1, B9d2, Baalc, Baat, Babam1, Babam2, Bacc1,
Bace1, Bace2, Bach1, Bach2, Bad, Bag1, Bag2, Bag3, Bag4, Bag5, Bag6, Bahcc1, Bahd1, Baiap2, Baiap2l1, Baiap3, Bak1, Bambi, Banf1, Bank1, Banp, Bap1, Bard1, Barhl1, Barx2,
Basp1, Batf, Batf2, Batf3, Bax, Baz1a, Baz1b, Baz2a, Baz2b, BB014433, Bbc3, Bbip1, Bbof1, Bbox1, Bbs1, Bbs10, Bbs12, Bbs2, Bbs4, Bbs5, Bbs7, Bbs9, Bbx, BC024978, BC025920,
BC029722, BC034090, BC035947, BC048507, BC049762, BC051019, BC051142, BC106179, Bcan, Bcap29, Bcap31, Bcar3, Bcas1, Bcas2, Bcas3, Bcat1, Bcat2, Bccip, Bche, Bckdha, Bckdhb, Bckdk, Bcl10, Bcl11a, Bcl11b,
Bcl2, Bcl2a1a, Bcl2a1b, Bcl2a1c, Bcl2a1d, Bcl2l1, Bcl2l10, Bcl2l11, Bcl2l12, Bcl2l13, Bcl2l14, Bcl2l15, Bcl2l2, Bcl3, Bcl6, Bcl6b, Bcl7a, Bcl7b, Bcl7c, Bcl9, Bcl9l, Bclaf1, Bclaf3, Bco1, Bco2,
Bcor, Bcorl1, Bcr, Bcs1l, Bdh1, Bdh2, Bdkrb1, Bdkrb2, Bdnf, Bdp1, Bean1, Becn1, Begain, Bend3, Bend4, Bend6, Bend7, Best1, Bet1, Bet1l, Bex3, Bex6, Bfar, Bglap, Bglap2,
Bglap3, Bhlhb9, Bhlhe40, Bhlhe41, Bhmt, Bhmt2, Bicc1, Bicd1, Bicd2, Bicdl1, Bid, Bik, Bin1, Bin2, Bin3, Birc2, Birc3, Birc5, Birc6, Bivm, Blcap, Blm, Blmh, Blnk, Bloc1s1,
Bloc1s2, Bloc1s3, Bloc1s4, Bloc1s5, Bloc1s6, Bltp1, Bltp3a, Bltp3b, Blvra, Blvrb, Blzf1, Bmal1, Bmal2, Bmf, Bmi1, Bmp1, Bmp2k, Bmp6, Bmp8a, Bmp8b, Bmper, Bmpr1a, Bmpr1b, Bmpr2, Bms1,
Bmx, Bmyc, Bnc2, Bnip1, Bnip2, Bnip3, Bnip3l, Bnipl, Boc, Bod1, Bod1l, Bok, Bola1, Bola2, Bola3, Boll, Bop1, Bora, Borcs5, Borcs6, Borcs7, Borcs8, Bpgm, Bphl, Bpi,
Bpifa1, Bpifb1, Bpifb2, Bpifb4, Bpnt1, Bpnt2, Bptf, Braf, Brap, Brat1, Brca1, Brca2, Brcc3, Brd1, Brd10, Brd2, Brd3, Brd4, Brd7, Brd8, Brd9, Brdt, Brf1, Brf2, Bri3,
Bri3bp, Brinp2, Brinp3, Brip1, Brix1, Brk1, Brme1, Brms1, Brms1l, Brox, Brpf1, Brpf3, Brsk1, Brsk2, Brwd1, Brwd3, Bscl2, Bsdc1, Bsg, Bsn, Bspry, Bst1, Bst2, Btaf1, Btbd1,
Btbd10, Btbd16, Btbd17, Btbd18, Btbd19, Btbd2, Btbd3, Btbd6, Btbd7, Btbd8, Btbd9, Btc, Btd, Btf3, Btf3l4, Btg1, Btg2, Btg3, Btn2a2, Btnl10, Btnl4, Btnl6, Btrc, Bub1, Bub1b,
Bub3, Bud13, Bud23, Bud31, Bysl, Bzw1, Bzw2, C130050O18Rik, C130073F10Rik, C1d, C1galt1, C1galt1c1, C1qa, C1qb, C1qbp, C1qc, C1ql4, C1qtnf1, C1qtnf12, C1qtnf2, C1qtnf3, C1qtnf5, C1qtnf6, C1ra, C1rb,
C1rl, C1s1, C1s2, C2, C2cd2, C2cd2l, C2cd3, C2cd4c, C2cd5, C3, C3ar1, C4b, C4bp, C5ar1, C5ar2, C6, C730034F03Rik, C8a, C8b, C8g, C9, Ca10, Ca11, Ca12, Ca13,
Ca14, Ca2, Ca3, Ca4, Ca5a, Ca5b, Ca6, Ca7, Ca8, Ca9, Caap1, Cab39, Cab39l, Cabcoco1, Cabin1, Cables1, Cables2, Cabp1, Cabp2, Cabp4, Cabyr, Cacfd1, Cachd1, Cacna1a, Cacna1b,
Cacna1c, Cacna1d, Cacna1e, Cacna1g, Cacna1h, Cacna1s, Cacna2d1, Cacna2d2, Cacna2d4, Cacnb1, Cacnb2, Cacnb3, Cacnb4, Cacng2, Cacng3, Cacng4, Cacng6, Cacng7, Cactin, Cacul1, Cacybp, Cad, Cadm1, Cadm2, Cadm4,
Cadps2, Cage1, Calcb, Calcoco1, Calcoco2, Calcr, Calcrl, Cald1, Calhm2, Calhm5, Calhm6, Calm1, Calm2, Calm3, Calml4, Caln1, Calr, Calr3, Calr4, Calu, Camk1, Camk1d, Camk2a, Camk2b, Camk2d,
Camk2g, Camk2n1, Camk2n2, Camkk1, Camkk2, Camkmt, Caml, Camp, Camsap1, Camsap2, Camta1, Camta2, Cand1, Cand2, Cant1, Canx, Cap1, Cap2, Capn1, Capn10, Capn15, Capn2, Capn3, Capn5, Capn7,
Capns1, Caprin1, Caprin2, Caps2, Capsl, Capza1, Capza2, Capza3, Capzb, Card10, Card11, Card19, Card6, Card9, Carf, Carhsp1, Carinh, Carm1, Carmil1, Carmil3, Carnmt1, Carns1, Cars1, Cars2, Casc3,
Casd1, Cask, Caskin2, Casp1, Casp12, Casp14, Casp2, Casp3, Casp4, Casp6, Casp7, Casp8, Casp8ap2, Casp9, Casq1, Casq2, Casr, Cass4, Cast, Castor1, Castor2, Casz1, Cat, Catip, Catsper2,
Catsper3, Catsperd, Catspere2, Catsperg1, Catsperz, Cav1, Cav2, Cav3, Cavin1, Cavin2, Cavin3, Cavin4, Cbarp, Cbfa2t2, Cbfa2t3, Cbfb, Cbl, Cblb, Cblc, Cbll1, Cbln2, Cbln3, Cbr1, Cbr2, Cbr3,
Cbr4, Cbs, Cbx1, Cbx2, Cbx4, Cbx5, Cbx6, Cbx7, Cbx8, Cby1, Cby3, Cc2d1a, Cc2d1b, Cc2d2a, Ccar1, Ccar2, Ccbe1, Ccdc102a, Ccdc107, Ccdc110, Ccdc112, Ccdc116, Ccdc117, Ccdc12, Ccdc120,
Ccdc121rt2, Ccdc122, Ccdc124, Ccdc125, Ccdc126, Ccdc127, Ccdc13, Ccdc134, Ccdc136, Ccdc137, Ccdc138, Ccdc14, Ccdc141, Ccdc146, Ccdc148, Ccdc149, Ccdc15, Ccdc150, Ccdc152, Ccdc157, Ccdc158, Ccdc159, Ccdc160, Ccdc162, Ccdc163,
Ccdc167, Ccdc169, Ccdc17, Ccdc170, Ccdc171, Ccdc174, Ccdc175, Ccdc177, Ccdc178, Ccdc18, Ccdc180, Ccdc181, Ccdc184, Ccdc186, Ccdc191, Ccdc192, Ccdc196, Ccdc200, Ccdc22, Ccdc24, Ccdc25, Ccdc28a, Ccdc28b, Ccdc3, Ccdc30,
Ccdc32, Ccdc34, Ccdc38, Ccdc39, Ccdc40, Ccdc42, Ccdc43, Ccdc47, Ccdc50, Ccdc51, Ccdc57, Ccdc59, Ccdc6, Ccdc60, Ccdc61, Ccdc62, Ccdc63, Ccdc66, Ccdc71, Ccdc71l, Ccdc73, Ccdc74a, Ccdc77, Ccdc80, Ccdc83,
Ccdc85a, Ccdc85b, Ccdc85c, Ccdc86, Ccdc87, Ccdc88a, Ccdc88b, Ccdc88c, Ccdc89, Ccdc9, Ccdc90b, Ccdc91, Ccdc92, Ccdc92b, Ccdc93, Ccdc97, Ccdc9b, Ccer1, Ccer2, Cchcr1, Ccin, Cck, Cckar, Ccl12, Ccl17,
Ccl2, Ccl24, Ccl25, Ccl27a, Ccl3, Ccl4, Ccl5, Ccl7, Ccl9, Ccm2, Ccm2l, Ccn1, Ccn2, Ccn3, Ccn4, Ccn5, Ccn6, Ccna2, Ccnb1, Ccnb2, Ccnc, Ccnd1, Ccnd2, Ccnd3, Ccndbp1,
Ccne1, Ccne2, Ccnf, Ccng1, Ccng2, Ccnh, Ccni, Ccnj, Ccnk, Ccnl1, Ccnl2, Ccno, Ccnq, Ccnt1, Ccnt2, Ccny, Ccnyl1, Ccp110, Ccpg1, Ccr1, Ccr10, Ccr3, Ccr5, Ccr8, Ccrl2,
Ccs, Ccsap, Ccser1, Ccser2, Cct2, Cct3, Cct4, Cct5, Cct6b, Cct7, Cct8, Ccz1, Cd109, Cd14, Cd151, Cd160, Cd164, Cd180, Cd1d1, Cd1d2, Cd2, Cd200, Cd200r1, Cd200r1l, Cd200r3,
Cd200r4, Cd22, Cd244a, Cd248, Cd24a, Cd274, Cd276, Cd28, Cd2ap, Cd2bp2, Cd300a, Cd300c, Cd300e, Cd300lb, Cd300ld, Cd300ld3, Cd300lf, Cd302, Cd320, Cd33, Cd34, Cd37, Cd3d, Cd4, Cd40,
Cd44, Cd46, Cd47, Cd48, Cd5, Cd52, Cd53, Cd55, Cd55b, Cd59a, Cd59b, Cd63, Cd68, Cd69, Cd70, Cd72, Cd74, Cd80, Cd81, Cd82, Cd84, Cd86, Cd9, Cd93, Cd99l2,
Cda, Cdadc1, Cdan1, Cdc123, Cdc14a, Cdc14b, Cdc16, Cdc20, Cdc20b, Cdc23, Cdc25a, Cdc25b, Cdc25c, Cdc26, Cdc27, Cdc34, Cdc37, Cdc37l1, Cdc40, Cdc42, Cdc42bpa, Cdc42bpb, Cdc42bpg, Cdc42ep1, Cdc42ep2,
Cdc42ep3, Cdc42ep4, Cdc42ep5, Cdc42se1, Cdc42se2, Cdc45, Cdc50a, Cdc5l, Cdc6, Cdc7, Cdc73, Cdca2, Cdca3, Cdca4, Cdca5, Cdca7, Cdca7l, Cdca8, Cdcp1, Cdh1, Cdh10, Cdh11, Cdh13, Cdh16, Cdh18,
Cdh2, Cdh23, Cdh24, Cdh3, Cdh4, Cdh7, Cdh8, Cdhr2, Cdhr4, Cdhr5, Cdin1, Cdip1, Cdipt, Cdiptos, Cdk1, Cdk10, Cdk11b, Cdk12, Cdk13, Cdk14, Cdk15, Cdk16, Cdk17, Cdk18, Cdk19,
Cdk2, Cdk20, Cdk2ap1, Cdk2ap2, Cdk4, Cdk5, Cdk5r1, Cdk5r2, Cdk5rap1, Cdk5rap2, Cdk5rap3, Cdk6, Cdk7, Cdk8, Cdk9, Cdkal1, Cdkl1, Cdkl2, Cdkl3, Cdkl4, Cdkl5, Cdkn1a, Cdkn1b, Cdkn1c, Cdkn2a,
Cdkn2aip, Cdkn2b, Cdkn2c, Cdkn2d, Cdkn3, Cdnf, Cdo1, Cdon, Cdpf1, Cdr2, Cdr2l, Cds1, Cds2, Cdt1, Cdv3, Cdx1, Cdyl, Cdyl2, Ceacam1, Cebpa, Cebpb, Cebpd, Cebpe, Cebpg, Cebpz,
Cebpzos, Cecr2, Cel, Celf1, Celf2, Celf3, Celf5, Celf6, Celsr2, Celsr3, Cemip, Cemip2, Cenatac, Cend1, Cenpa, Cenpb, Cenpc1, Cenpe, Cenpf, Cenph, Cenpi, Cenpk, Cenpl, Cenpm, Cenpn,
Cenpo, Cenpp, Cenpq, Cenps, Cenpt, Cenpu, Cenpv, Cenpw, Cenpx, Cep104, Cep112, Cep120, Cep126, Cep128, Cep131, Cep135, Cep152, Cep162, Cep164, Cep170, Cep170b, Cep19, Cep192, Cep20, Cep250,
Cep290, Cep295, Cep295nl, Cep350, Cep41, Cep43, Cep44, Cep55, Cep57, Cep57l1, Cep63, Cep68, Cep70, Cep72, Cep76, Cep78, Cep83, Cep85, Cep85l, Cep89, Cep95, Cep97, Cept1, Cercam, Cerk,
Cerkl, Cers1, Cers2, Cers4, Cers5, Cers6, Cert1, Ces1a, Ces1b, Ces1d, Ces1e, Ces1g, Ces1h, Ces2a, Ces2c, Ces2e, Ces2g, Ces2h, Ces3a, Ces3b, Cetn2, Cetn3, Cetn4, Cfap100, Cfap119,
Cfap126, Cfap144, Cfap157, Cfap161, Cfap184, Cfap20, Cfap20dc, Cfap210, Cfap221, Cfap251, Cfap298, Cfap299, Cfap300, Cfap36, Cfap410, Cfap44, Cfap45, Cfap46, Cfap52, Cfap53, Cfap54, Cfap57, Cfap58, Cfap61, Cfap65,
Cfap69, Cfap74, Cfap77, Cfap91, Cfap97, Cfap97d1, Cfap97d2, Cfb, Cfdp1, Cfh, Cfhr2, Cfhr4, Cfi, Cfl1, Cfl2, Cflar, Cfp, Cftr, Cgas, Cggbp1, Cgn, Cgnl1, Cgref1, Cgrrf1, Ch25h,
Chac1, Chac2, Chad, Chadl, Chaf1a, Chaf1b, Champ1, Chchd1, Chchd10, Chchd2, Chchd2l2, Chchd3, Chchd4, Chchd5, Chchd6, Chchd7, Chd1, Chd1l, Chd2, Chd3, Chd4, Chd5, Chd6, Chd7, Chd8,
Chd9, Chdh, Chek1, Chek2, Cherp, Chfr, Chga, Chgb, Chic1, Chic2, Chid1, Chit1, Chka, Chkb, Chm, Chmp1a, Chmp1b2, Chmp2a, Chmp2b, Chmp3, Chmp4b, Chmp4c, Chmp5, Chmp6, Chmp7,
Chn1, Chn2, Chordc1, Chp1, Chpf, Chpf2, Chpt1, Chrac1, Chrd, Chrdl1, Chrm2, Chrm3, Chrna1, Chrna2, Chrna4, Chrna6, Chrna7, Chrnb1, Chrnb2, Chrnb3, Chrne, Chrng, Chst1, Chst10, Chst11,
Chst12, Chst13, Chst14, Chst15, Chst2, Chst3, Chst5, Chst7, Chst8, Chsy1, Chsy3, Chtf18, Chtf8, Chtop, Chuk, Churc1, Ciao1, Ciao2a, Ciao2b, Ciao3, Ciapin1, Ciart, Cib1, Cib2, Cib4,
Cibar1, Cic, Cidea, Cideb, Cidec, Ciita, Cilk1, Cilp2, Cimap1b, Cimap1c, Cimap2, Cimip2a, Cimip3, Cimip5, Cinp, Cip2a, Cipc, Cirbp, Cirsr, Cisd1, Cisd2, Cisd3, Cish, Cit, Cited1,
Cited2, Cited4, Ciz1, CK137956, Ckap2, Ckap2l, Ckap4, Ckap5, Ckb, Cklf, Ckm, Ckmt1, Cks1b, Cks1brt, Cks2, Clasp1, Clasp2, Clasrp, Clba1, Clca3a1, Clca4b, Clcc1, Clcf1, Clcn1, Clcn2,
Clcn3, Clcn4, Clcn5, Clcn6, Clcn7, Cldn1, Cldn10, Cldn11, Cldn12, Cldn14, Cldn16, Cldn18, Cldn20, Cldn23, Cldn24, Cldn3, Cldn34c1, Cldn4, Cldn7, Cldn8, Cldnd1, Clec10a, Clec11a, Clec12a, Clec14a,
Clec16a, Clec2d, Clec2l, Clec3a, Clec4a1, Clec4a2, Clec4a3, Clec4d, Clec4e, Clec4f, Clec4g, Clec4n, Clec5a, Clec7a, Clgn, Clhc1, Clic1, Clic4, Clint1, Clip1, Clip2, Clip3, Clip4, Clk1, Clk2,
Clk3, Clk4, Clmn, Clmp, Cln3, Cln5, Cln6, Cln8, Clns1a, Clock, Clp1, Clpb, Clpp, Clptm1, Clptm1l, Clpx, Clspn, Clstn1, Clstn2, Clstn3, Clta, Cltb, Cltc, Clu, Cluh,
Clvs2, Clxn, Clybl, Cmah, Cmas, Cmbl, Cmc1, Cmc2, Cmc4, Cmip, Cmklr1, Cmpk1, Cmpk2, Cmss1, Cmtm1, Cmtm2b, Cmtm3, Cmtm5, Cmtm6, Cmtm7, Cmtm8, Cmtr1, Cmtr2, Cmya5, CN725425,
Cnbd2, Cnbp, Cndp1, Cndp2, Cnep1r1, Cnga3, Cngb1, Cnih1, Cnih2, Cnih4, Cnksr1, Cnksr3, Cnmd, Cnn1, Cnn2, Cnn3, Cnnm1, Cnnm2, Cnnm3, Cnnm4, Cnot1, Cnot10, Cnot11, Cnot12, Cnot2,
Cnot3, Cnot4, Cnot6, Cnot6l, Cnot7, Cnot8, Cnot9, Cnp, Cnppd1, Cnpy1, Cnpy2, Cnpy3, Cnpy4, Cnrip1, Cnst, Cntd1, Cntln, Cntn2, Cntn4, Cntn5, Cntnap1, Cntnap2, Cntnap3, Cntnap4, Cntnap5a,
Cntnap5b, Cntnap5c, Cntrl, Cntrob, Coa3, Coa4, Coa5, Coa6, Coa7, Coa8, Coasy, Cobll1, Coch, Cog1, Cog2, Cog3, Cog4, Cog5, Cog6, Cog7, Cog8, Coil, Col10a1, Col11a1, Col11a2,
Col12a1, Col13a1, Col15a1, Col16a1, Col17a1, Col18a1, Col19a1, Col1a1, Col1a2, Col23a1, Col24a1, Col25a1, Col26a1, Col27a1, Col2a1, Col3a1, Col4a1, Col4a2, Col4a5, Col5a1, Col5a2, Col5a3, Col6a1, Col6a2, Col6a3,
Col6a5, Col7a1, Col8a1, Colec11, Colec12, Colgalt1, Colq, Commd1, Commd10, Commd1b, Commd2, Commd3, Commd4, Commd5, Commd6, Commd7, Commd8, Commd9, Comt, Comtd1, Cop1, Copa, Copb1, Copb2, Cope,
Copg1, Copg2, Coprs, Cops2, Cops3, Cops4, Cops5, Cops6, Cops7a, Cops7b, Cops8, Cops9, Copz1, Copz2, Coq10a, Coq10b, Coq2, Coq3, Coq4, Coq5, Coq6, Coq7, Coq8a, Coq8b, Coq9,
Coro1a, Coro1b, Coro1c, Coro2a, Coro2b, Coro6, Coro7, Cotl1, Cox10, Cox11, Cox14, Cox15, Cox16, Cox17, Cox18, Cox19, Cox20, Cox4i1, Cox5a, Cox5b, Cox5b-ps, Cox6a1, Cox6b1, Cox6b2, Cox6c,
Cox7a1, Cox7a2, Cox7a2l, Cox7b, Cox7c, Cox8a, Cox8c, Coxfa4, Coxfa4l3, Cp, Cpa1, Cpa2, Cpa5, Cpa6, Cpap, Cpb2, Cpd, Cpe, Cpeb1, Cpeb2, Cpeb3, Cpeb4, Cped1, Cplane1, Cplane2,
Cpm, Cpn1, Cpn2, Cpne1, Cpne2, Cpne3, Cpne8, Cpox, Cpped1, Cpq, Cps1, Cpsf1, Cpsf2, Cpsf3, Cpsf4, Cpsf4l, Cpsf6, Cpsf7, Cpt1a, Cpt1b, Cpt1c, Cpt2, Cptp, Cpxm1, Cpz,
Cr1l, Cr2, Cracd, Cracdl, Cracr2a, Cracr2b, Cradd, Cramp1, Crat, Crb1, Crb2, Crb3, Crbn, Crcp, Creb1, Creb3, Creb3l1, Creb3l2, Creb3l3, Creb3l4, Creb5, Crebl2, Crebrf, Crebzf, Creg1,
Creg2, Creld1, Creld2, Crem, Crh, Crhr2, Crim1, Crip1, Crip2, Cript, Cripto, Crisp2, Crispld2, Crk, Crkl, Crlf1, Crlf2, Crlf3, Crls1, Crmp1, Crnkl1, Crocc, Crocc2, Crot, Crp
